Organism: Homo sapiens
Source: Enrichr library GO Biological Process 2026
Set type: genes annotated to a Gene Ontology biological process
Resource: http://www.geneontology.org/

Genes (127):
ABI3, ABL1, ABL2, ADGRG3, AKT1, AKT2, AMOT, AMOTL1, AMOTL2, ARHGAP18, BEX4, C1QTNF8, CADM4, CAMSAP3, CAVIN1, CCDC125, CCDC25, CCL19, CCL21, CCR7, CDK6, CEACAM1, CFAP20, CORT, CRK,
CSF1R, CYRIB, DAPK3, DOCK10, DUOX1, DUOX2, DUOXA2, ENPP2, ERBB4, FBLN1, FES, FGF1, FGF10, FGF16, FGF17, FGF18, FGF19, FGF2, FGF20, FGF21, FGF22, FGF23, FGF3, FGF4, FGF5,
FGF6, FGF7, FGF8, FGF9, FLNA, FRMD5, FUT3, GATA3, HACE1, INPP5F, KIF14, KIF2A, KRT5, LAMA5, LAMB1, LAMC1, LDB1, LDB2, LMNA, LMO4, MACF1, MEAK7, MGAT3, MINK1, NEXN,
NTN1, PARD6B, PEAK1, PEAK3, PHPT1, PIN1, PKN1, PKN2, PLEKHG3, PLXNA1, PLXNA2, PLXNA3, PLXNA4, PLXNB1, PLXNB2, PLXNC1, PLXND1, PRAG1, PRKX, RAC1, RCC2, RHOA, RHOB, RIGI, ROBO4,
ROCK1, ROCK2, RTN4, SERPINE2, SLK, SPATA13, SPINT2, SPOCK2, SPOCK3, SRCIN1, SST, TACSTD2, TBCCD1, TGFB1, TMIGD1, TMSB10, TMSB15A, TMSB15B, TMSB4X, TMSB4Y, TNC, TNN, TRIM32, TTBK2, TWIST1,
USP17L2, WAS

Gene set: Regulation of Cell Motility (GO:2000145)
